Organism: Drosophila melanogaster
Source: FlyBase gene groups

Members (1):
- SecS (Sec synthetase)

Gene group: Selenium-containing group transferases (TTSEC)
Identifier: FBgg0001115
Parent terms: subgroup of Transferases (TRFS)
